Organism: Homo sapiens
Source: Enrichr library lncHUB lncRNA Co-Expression
Set type: genes whose expression correlates most with the named gene across public RNA-seq samples
Resource: https://amp.pharm.mssm.edu/lnchub/

Genes (100):
ABL2, ADAM20, AFG2A, ALMS1, ANKAR, ANKRD36, ANKRD36B, ANKRD36C, ANKRD61, BORCS5, BRWD1, C20orf144, CBLL2, CCDC171, CCDC7, CFAP47, CFAP54, COL9A1, CPLANE1, DEFB130A, DEFB130B, DGKH, DNAH11, DNAH14, DNAH7,
ELOA3BP, ELOA3DP, ELOA3P, ENTHD1, FATE1, FCRLA, FKBP14, FMN1, GDAP2, GPR52, IFNB1, INHA, KIAA0825, MICA, NOTCH2NLA, OR10A7, OR12D3, OR1L6, OR2D3, OR4K17, OR51I2, OR51M1, OR51Q1, OR5K4, OR6C76,
OR6K6, OR7A17, OR8A1, OR8I2, PBOV1, PDCL2, PLEKHA8, POU5F2, PRDM7, PRSS48, PTPDC1, RABGGTB, RANBP17, RBM15, SLC9C1, SMAD2, SPATA12, SPATA6L, SPICE1, SPMAP2L, SSH1, STRIP2, TAS2R13, TAS2R19, TAS2R3,
TAS2R30, TAS2R31, TAS2R50, TEX50, TMEM161B, TMEM31, TULP4, TVP23C, TYW5, UBE3D, ULK4, USP17L2, USP17L7, USP45, WDPCP, WDR74, ZBED6, ZBTB37, ZNF283, ZNF460, ZNF717, ZNF805, ZNF841, ZNF891, ZSCAN20

Set: AGBL4-AS1
